Gene set: BIOCARTA_TH1TH2_PATHWAY
Species: Mus musculus
Database: MSigDB 2026.2.Mm, BioCarta pathways
Description: Th1/Th2 Differentiation. Helper T cells are found in two distinct cell types, Th1 and Th2, distinguished by the cytokines they produce and respond to and the immune responses they are involved in. Th1 cells produce pro-inflammatory cytokines like IFN-g, TNF-b and IL-2, while Th2 cells produce the cytokines IL-4, IL-5, IL-6 and IL-13. The cytokines produced by Th1 cells stimulate the phagocytosis and destruction of microbial pathogens while Th2 cytokines like IL-4 generally stimulate the production of antibodies directed toward large extracellular parasites. IL-5 stimulates eosinophil responses, also part of the immune response toward large extracellular parasites Th1 and Th2 are produced by differentiation from a non-antigen exposed precursor cell type, Thp. Exposure of Thp cells to antigen by antigen-presenting cells may result in their differentiation to Th0 cells, not yet committed to become either Th1 or Th2 cells, although the existence of Th0 cells is controversial. Cells committed as either Th1 and Th2 cells are called polarized, whether they are effector cells actively secreting cytokines or are memory cells. The stimulation of Thp cells by exposure to antigen-presenting cells induces the proliferation of undifferentiated cells, and their expression of IL-2 and IL-2 receptor. The differentiation of Th1 cells and Th2 cells depends on the cytokines they are exposed to. IL-12 causes Th1 differentiation and blocks Th2 cell production , while IL-4 causes Th2 differentiation and antagonizes Th1 development. IL-18 also induces Th1 differentiation. Polarized Th1 and Th2 cells also express distinct sets of chemokine receptors that further modify their homing and other cellular responses. Improved understanding of Th1 and Th2 differentiation will improve our overall understanding of the immune system, its response to infection and aberrant responses that lead to disease.

Members (18):
Cd28, Cd40, Cd40lg, Cd86, Ifng, Ifngr1, Ifngr2, Il12a, Il12b, Il12rb1, Il12rb2, Il18, Il18r1, Il2, Il2ra, Il4, Il4ra, Nectin1
